protein-N-terminal-alanine acetyltransferase activity
Rattus norvegicus, Gene Ontology annotations

Catalysis of the reaction: acetyl-CoA + N-terminal L-alanyl-[protein] = CoA + H+ + N-terminal N(alpha)-acetyl-L-alanyl-[protein].

Identifier: GO:0008999
Synonyms: peptide-alanine-alpha-N-acetyltransferase activity
Parent terms: is a protein-N-terminal amino-acid acetyltransferase activity
Aspect: molecular function
Evidence codes: IEA electronic annotation; ISO sequence orthology

Genes annotated directly (2):
- Naa11 (N(alpha)-acetyltransferase 11, NatA catalytic subunit): enables, IEA
- Naa10 (N(alpha)-acetyltransferase 10, NatA catalytic subunit): enables, ISO
